# NONHSAG010162

Organism: Homo sapiens
Source: miEAA, NPInter mature

microRNAs (30):
hsa-miR-106a-3p, hsa-miR-106b-3p, hsa-miR-129-5p, hsa-miR-130a-3p, hsa-miR-130b-3p, hsa-miR-141-3p, hsa-miR-19b-1-5p, hsa-miR-200a-5p, hsa-miR-20b-3p, hsa-miR-301a-3p, hsa-miR-301b-3p, hsa-miR-302a-3p, hsa-miR-302b-3p, hsa-miR-302d-3p, hsa-miR-302e, hsa-miR-3666, hsa-miR-372-3p, hsa-miR-373-3p, hsa-miR-375-3p, hsa-miR-4295, hsa-miR-454-3p, hsa-miR-519d-3p, hsa-miR-520a-5p, hsa-miR-520b-3p, hsa-miR-520c-3p,
hsa-miR-520d-5p, hsa-miR-520e-3p, hsa-miR-526b-3p, hsa-miR-7-2-3p, hsa-miR-93-3p
